Natural killer cell, Undefined, Liver Cancer
Homo sapiens, CellMarker 2.0

Cell Ontology: CL:0000623
Papers: Integration of chemokine signaling with non-coding RNAs in tumor microenvironment and heterogeneity in different cancers. Seminars in cancer biology 2022 (PMID 35257861)
Tissue: Undefined
Condition: Liver Cancer

Marker genes (2):
- KLRK1 (killer cell lectin like receptor K1): reported as NKG2D; review (PMID 35257861)
- CD226 (CD226 molecule): reported as DNAM-1; review (PMID 35257861)
